# positive regulation of protein maturation

Organism: Homo sapiens
Source: miEAA, miRPathDB GO Biological process mature

microRNAs (1):
hsa-miR-133a-3p
